Gene list: MP_INCREASED_GLUCOSE_OXIDATION
Species: Mus musculus
Database: MSigDB 2026.2.Mm, Mammalian Phenotype Ontology
Description: elevation in the process by which glucose is converted to CO2 and water through the addition of oxygen
Exact source: MP:0015001

Members (5):
- Nr1h2 (nuclear receptor subfamily 1, group H, member 2)
- Gys2 (glycogen synthase 2)
- Pdk4 (pyruvate dehydrogenase kinase, isoenzyme 4)
- Cd36 (CD36 molecule)
- Mlycd (malonyl-CoA decarboxylase)
